Organism: Homo sapiens
Source: Rat Genome Database disease ontology annotations
Evidence codes: IAGP association of genotype and phenotype

Genes annotated directly (29):
- POLG (DNA polymerase gamma, catalytic subunit): IAGP from ClinVar PMID:26467025
- PTCH1 (patched 1): IAGP from ClinVar PMID:25637381
- ALS2 (alsin Rho guanine nucleotide exchange factor ALS2): IAGP from ClinVar PMID:37091313
- NEU1 (neuraminidase 1): IAGP from ClinVar PMID:10767332
- SPTAN1 (spectrin alpha, non-erythrocytic 1): IAGP from ClinVar PMID:25741868
- TGFBR2 (transforming growth factor beta receptor 2): IAGP from ClinVar PMID:25741868
- CSF1R (colony stimulating factor 1 receptor): IAGP from ClinVar PMID:24120500
- DDX3X (DEAD-box helicase 3 X-linked): IAGP from ClinVar PMID:25741868
- SLC26A2 (solute carrier family 26 member 2): IAGP from ClinVar PMID:25741868
- ZFHX3 (zinc finger homeobox 3): IAGP from ClinVar PMID:25741868
- CYP27B1 (cytochrome P450 family 27 subfamily B member 1): IAGP from ClinVar PMID:25741868
- HACE1 (HECT domain and ankyrin repeat containing E3 ubiquitin protein ligase 1): IAGP from ClinVar PMID:26424145
- MTHFR (methylenetetrahydrofolate reductase): IAGP from ClinVar PMID:25741868
- GALNS (galactosamine (N-acetyl)-6-sulfatase): IAGP from ClinVar PMID:10814710; IAGP from ClinVar PMID:15235041
- PUS7 (pseudouridine synthase 7): IAGP from ClinVar PMID:25741868
- CACNA1A (calcium voltage-gated channel subunit alpha1 A): IAGP from ClinVar PMID:15173248
- RPL13 (ribosomal protein L13): IAGP from ClinVar PMID:23956136
- CDK13 (cyclin dependent kinase 13): IAGP from ClinVar PMID:25741868
- CPT2 (carnitine palmitoyltransferase 2): IAGP from ClinVar PMID:10090476
- KMT2A (lysine methyltransferase 2A): IAGP from ClinVar PMID:25741868
- KMT2D (lysine methyltransferase 2D): IAGP from ClinVar PMID:18414213
- CHRNB2 (cholinergic receptor nicotinic beta 2 subunit): IAGP from ClinVar PMID:28492532
- EXT1 (exostosin glycosyltransferase 1): IAGP from ClinVar PMID:25741868
- SFRP4 (secreted frizzled related protein 4): IAGP from ClinVar PMID:25741868
- ANKH (ANKH inorganic pyrophosphate transport regulator): IAGP from ClinVar PMID:25741868
- GHRHR (growth hormone releasing hormone receptor): IAGP PMID:24057284
- SYN1 (synapsin I): IAGP from ClinVar PMID:15071120
- TRPV4 (transient receptor potential cation channel subfamily V member 4): IAGP from ClinVar PMID:19232556
- SNAPC4 (small nuclear RNA activating complex polypeptide 4): IAGP from ClinVar PMID:36965478

Genes annotated directly: IAGP from ClinVar (9):
- CCN6 (cellular communication network factor 6)
- CHD4 (chromodomain helicase DNA binding protein 4)
- CLTC (clathrin heavy chain)
- DVL3 (dishevelled segment polarity protein 3)
- GDI1 (GDP dissociation inhibitor 1)
- KIF21A (kinesin family member 21A)
- PUF60 (poly(U) binding splicing factor 60)
- STAG2 (STAG2 cohesin complex component)
- ZDHHC9 (zDHHC palmitoyltransferase 9)

Disease: Genu Valgum
An inward slant of the thigh in which the knees are close together and the ankles far apart. Genu valgum can develop due to skeletal and joint dysplasias (e.g., OSTEOARTHRITIS; HURLER SYNDROME); and malnutrition (e.g., RICKETS; FLUORIDE POISONING).
Identifier: DOID:9008214
Synonyms: Genu Valga; Knock Knee; Knock Knees
Parent terms: is a bone disease
